Organism: Homo sapiens
Source: miEAA, miRBase Seed family mature

microRNAs (1):
hsa-miR-885-5p

microRNA set: CCAUUAC
